metanephric mesenchymal cell differentiation
Macaca mulatta, Gene Ontology annotations

The process in which relatively unspecialized cells acquire specialized structural and/or functional features that characterize the mesenchymal cells of the metanephros as it progresses from its formation to the mature state.

Identifier: GO:0072162
Parent terms: is a mesenchymal cell differentiation involved in kidney development; part of metanephric mesenchyme development
Aspect: biological process
Evidence codes: IEA electronic annotation; ISS sequence or structural similarity

Genes annotated directly (3):
- STAT1 (signal transducer and activator of transcription 1): involved in, ISS
- TCF21 (transcription factor 21): involved in, IEA
- OSR1 (odd-skipped related transcription factor 1): involved in, IEA
